# sensory epithelial cell

Organism: Danio rerio
Source: Alliance of Genome Resources curated wild-type expression
Aspect: zebrafish anatomy

Genes expressed here (2):
- calb2b (calbindin 2b): (Adult, immunohistochemistry) PMID:17618610
- mb (myoglobin): (Larval:Day 5, RNA in situ) PMID:19378255

Identifier: ZFA:0009050
Synonyms: sensory epithelial cells
Parent terms: is a anatomical entity; is a columnar/cuboidal epithelial cell
